poly(A) binding
Arabidopsis thaliana, Gene Ontology annotations

Binding to a sequence of adenylyl residues in an RNA molecule, such as the poly(A) tail, a sequence of adenylyl residues at the 3' end of eukaryotic mRNA.

Identifier: GO:0008143
Synonyms: poly(A) binding, within an RNA molecule; poly(rA) binding; poly-A binding; polyadenylate binding
Parent terms: is a poly-purine tract binding
Aspect: molecular function
Evidence codes: IBA biological aspect of ancestor; IDA direct assay; IEA electronic annotation; ISS sequence or structural similarity

Genes annotated directly (13):
- RBP47C (RNA-binding protein 47C): enables, ISS PMID:11105760
- AT5G10350 (RNA-binding (RRM/RBD/RNP motifs) family protein): enables, IDA PMID:16282318; IBA
- PABN1 (polyadenylate-binding protein 1): enables, IDA PMID:16282318; IBA
- RBP47B (RNA-binding protein 47B): enables, ISS PMID:11105760
- AT2G24350 (RNA binding (RRM/RBD/RNP motifs) family protein): enables, IEA
- RBP45B (RNA-binding (RRM/RBD/RNP motifs) family protein): enables, ISS PMID:11105760
- RBP47A (RNA-binding protein 47A): enables, ISS PMID:11105760
- PAB5 (poly(A)-binding protein 5): enables, IDA PMID:8341686; IBA
- RBP47C' (RNA-binding protein 47C'): enables, ISS PMID:11105760
- RBP45A (RNA-binding protein 45A): enables, ISS PMID:11105760
- ATRBP45C (RNA-binding (RRM/RBD/RNP motifs) family protein): enables, ISS PMID:11105760
- AT5G19350 (RNA-binding (RRM/RBD/RNP motifs) family protein): enables, ISS PMID:11105760
- AT3G12640 (RNA binding (RRM/RBD/RNP motifs) family protein): enables, IEA; IBA

Genes annotated directly: enables, IBA (9):
AT5G65260, PAB3, PAB1, PAB6, PAB2, PAB4, PAB7, PAB8, AT5G03480
